Gene list: deficiency anemia
Species: Homo sapiens
Database: Harmonizome dataset DISEASES Text-mining Gene-Disease Association Evidence Scores
Set type: disease
Association: gene-disease associations from automated text-mining of biomedical literature
Measurement: association by text-mining

Genes (27):
PKLR PKM SLC11A2 FES CBLIF FTL FTH1 HEPH CP VLDLR XDH HAMP MGAM CBL TFRC TF GH1 CYGB HK1 ATP7A TBX1 COL1A2 AGER GSR ITGA2
PON1 G6PD
